# Pollen_mother_cell

Organism: Homo sapiens
Source: Enrichr library Jensen TISSUES
Set type: genes or proteins expressed in a tissue or cell type
Resource: http://tissues.jensenlab.org/

Genes (14):
- ADAP1 (ArfGAP with dual PH domains 1)
- ADAP2 (ArfGAP with dual PH domains 2)
- APRT (adenine phosphoribosyltransferase)
- CENPA (centromere protein A)
- CIPC (CLOCK interacting pacemaker)
- DMC1 (DNA meiotic recombinase 1)
- DNAAF10 (dynein axonemal assembly factor 10)
- H1-6 (H1.6 linker histone, cluster member)
- H1-7 (H1.7 linker histone)
- HFM1 (helicase for meiosis 1)
- IFT81 (intraflagellar transport 81)
- MLH3 (mutL homolog 3)
- RMND5A (required for meiotic nuclear division 5 homolog A)
- RNY1 (RNA, Ro60-associated Y1)
